# SUDS3

Organism: Homo sapiens
Source: Harmonizome dataset Pathway Commons Protein-Protein Interactions
Set type: interacting protein
Association: protein-protein associations from low-throughput or high-throughput protein-protein interaction data
Measurement: association by data aggregation

suppressor of defective silencing 3 homolog (S. cerevisiae). SDS3 is a subunit of the histone deacetylase (see HDAC1; MIM 601241)-dependent SIN3A (MIM 607776) corepressor complex (Fleischer et al., 2003 [PubMed 12724404]).[supplied by OMIM, Mar 2008] (NCBI Entrez Gene Database, 64426)

Genes (141):
- ACADM (acyl-CoA dehydrogenase medium chain)
- ACTL6A (actin like 6A)
- ADH5 (alcohol dehydrogenase 5 (class III), chi polypeptide)
- ADNP (activity dependent neuroprotector homeobox)
- APPL1 (adaptor protein, phosphotyrosine interacting with PH domain and leucine zipper 1)
- ARID4A (AT-rich interaction domain 4A)
- ARID4B (AT-rich interaction domain 4B)
- ARID5B (AT-rich interaction domain 5B)
- ASH2L (ASH2 like, histone lysine methyltransferase complex subunit)
- BBX (BBX high mobility group box domain containing)
- BCL11A (BCL11 transcription factor A)
- BCL11B (BCL11 transcription factor B)
- BEND3 (BEN domain containing 3)
- BRMS1 (BRMS1 transcriptional repressor and anoikis regulator)
- BRMS1L (BRMS1 like transcriptional repressor)
- CDK2 (cyclin dependent kinase 2)
- CDK2AP1 (cyclin dependent kinase 2 associated protein 1)
- CDYL (chromodomain Y like)
- CHD3 (chromodomain helicase DNA binding protein 3)
- CHD4 (chromodomain helicase DNA binding protein 4)
- CSNK2A1 (casein kinase 2 alpha 1)
- CSNK2B (casein kinase 2 beta)
- CTBP1 (C-terminal binding protein 1)
- DNAJA1 (DnaJ heat shock protein family (Hsp40) member A1)
- DNTTIP1 (deoxynucleotidyltransferase terminal interacting protein 1)
- EHMT2 (euchromatic histone lysine methyltransferase 2)
- EMSY (EMSY transcriptional repressor, BRCA2 interacting)
- ESD (esterase D)
- GATAD1 (GATA zinc finger domain containing 1)
- GATAD2A (GATA zinc finger domain containing 2A)
- GATAD2B (GATA zinc finger domain containing 2B)
- GSE1 (Gse1 coiled-coil protein)
- H2AB1 (H2A.B variant histone 1)
- H2AC1 (H2A clustered histone 1)
- H2AC12 (H2A clustered histone 12)
- H2AC13 (H2A clustered histone 13)
- H2AC14 (H2A clustered histone 14)
- H2AC19 (H2A clustered histone 19)
- H2AC20 (H2A clustered histone 20)
- H2AC21 (H2A clustered histone 21)
- H2AC25 (H2A clustered histone 25)
- H2AC4 (H2A clustered histone 4)
- H2AC6 (H2A clustered histone 6)
- H2AC7 (H2A clustered histone 7)
- H2AX (H2A.X variant histone)
- H2AZ1 (H2A.Z variant histone 1)
- H2BC1 (H2B clustered histone 1)
- H2BC11 (H2B clustered histone 11)
- H2BC12 (H2B clustered histone 12)
- H2BC12L (H2B clustered histone 12 like)
- H2BC13 (H2B clustered histone 13)
- H2BC14 (H2B clustered histone 14)
- H2BC15 (H2B clustered histone 15)
- H2BC17 (H2B clustered histone 17)
- H2BC18 (H2B clustered histone 18)
- H2BC21 (H2B clustered histone 21)
- H2BC26 (H2B clustered histone 26)
- H2BC3 (H2B clustered histone 3)
- H2BC5 (H2B clustered histone 5)
- H2BC7 (H2B clustered histone 7)
- H2BC9 (H2B clustered histone 9)
- H3-3A (H3.3 histone A)
- H3C15 (H3 clustered histone 15)
- H3C2 (H3 clustered histone 2)
- H4C6 (H4 clustered histone 6)
- HCFC1 (host cell factor C1)
- HDAC1 (histone deacetylase 1)
- HDAC2 (histone deacetylase 2)
- HDIP1 (HDAC and MIER1 interacting protein 1)
- HMG20A (high mobility group 20A)
- HMG20B (high mobility group 20B)
- IDH2 (isocitrate dehydrogenase (NADP(+)) 2)
- IKZF1 (IKAROS family zinc finger 1)
- IKZF2 (IKAROS family zinc finger 2)
- ING1 (inhibitor of growth family member 1)
- ING2 (inhibitor of growth family member 2)
- IPO5 (importin 5)
- KDM1A (lysine demethylase 1A)
- KDM5A (lysine demethylase 5A)
- KPNA1 (karyopherin subunit alpha 1)
- KPNA3 (karyopherin subunit alpha 3)
- KPNA4 (karyopherin subunit alpha 4)
- KPNA6 (karyopherin subunit alpha 6)
- LRRK2 (leucine rich repeat kinase 2)
- MBD2 (methyl-CpG binding domain protein 2)
- MBD3 (methyl-CpG binding domain protein 3)
- MIDEAS (mitotic deacetylase associated SANT domain protein)
- MIER1 (MIER1 transcriptional regulator)
- MIER2 (MIER family member 2)
- MIER3 (MIER family member 3)
- MTA1 (metastasis associated 1)
- MTA2 (metastasis associated 1 family member 2)
- MTA3 (metastasis associated 1 family member 3)
- NARS1 (asparaginyl-tRNA synthetase 1)
- OGT (O-linked N-acetylglucosamine (GlcNAc) transferase)
- PFDN2 (prefoldin subunit 2)
- PFDN5 (prefoldin subunit 5)
- PFDN6 (prefoldin subunit 6)
- PHF12 (PHD finger protein 12)
- PHF21A (PHD finger protein 21A)
- PWWP2A (PWWP domain containing 2A)
- RB1 (RB transcriptional corepressor 1)
- RBBP4 (RB binding protein 4, chromatin remodeling factor)
- RBBP7 (RB binding protein 7, chromatin remodeling factor)
- RCOR1 (REST corepressor 1)
- RCOR2 (REST corepressor 2)
- RCOR3 (REST corepressor 3)
- RERE (arginine-glutamic acid dipeptide repeats)
- RREB1 (ras responsive element binding protein 1)
- SAP130 (Sin3A associated protein 130)
- SAP30 (Sin3A associated protein 30)
- SAP30L (SAP30 like)
- SETD1A (SET domain containing 1A, histone lysine methyltransferase)
- SIN3A (SIN3 transcription regulator family member A)
- SIN3B (SIN3 transcription regulator family member B)
- SINHCAF (SIN3-HDAC complex associated factor)
- SNRNP70 (small nuclear ribonucleoprotein U1 subunit 70)
- SP1 (Sp1 transcription factor)
- SRPK1 (SRSF protein kinase 1)
- SRRM2 (serine/arginine repetitive matrix 2)
- SUMO2 (small ubiquitin like modifier 2)
- TBL1XR1 (TBL1X/Y related 1)
- TNRC18 (trinucleotide repeat containing 18)
- TRERF1 (transcriptional regulating factor 1)
- TRMT61A (tRNA methyltransferase 61A)
- TXNDC5 (thioredoxin domain containing 5)
- UBC (ubiquitin C)
- VBP1 (VHL binding protein 1)
- WDR5 (WD repeat domain 5)
- ZBTB2 (zinc finger and BTB domain containing 2)
- ZMYM2 (zinc finger MYM-type containing 2)
- ZMYM3 (zinc finger MYM-type containing 3)
- ZMYND8 (zinc finger MYND-type containing 8)
- ZNF217 (zinc finger protein 217)
- ZNF512B (zinc finger protein 512B)
- ZNF516 (zinc finger protein 516)
- ZNF521 (zinc finger protein 521)
- ZNF592 (zinc finger protein 592)
- ZNF609 (zinc finger protein 609)
- ZNF687 (zinc finger protein 687)
- ZNF827 (zinc finger protein 827)

Link: http://www.ncbi.nlm.nih.gov/gene/64426
